Organism: Homo sapiens
Source: Harmonizome dataset NURSA Protein-Protein Interactions
Set type: interacting protein
Association: protein-protein associations by co-occurrence of proteins in complexes recovered using IP-MS
Measurement: protein complex by immuno-precipitation followed by mass spectrometry

Genes (9):
- HIP1R (huntingtin interacting protein 1 related)
- HUWE1 (HECT, UBA and WWE domain containing E3 ubiquitin protein ligase 1)
- TPM4 (tropomyosin 4)
- SYNE1 (spectrin repeat containing nuclear envelope protein 1)
- CPD (carboxypeptidase D)
- TFG (trafficking from ER to golgi regulator)
- HK1 (hexokinase 1)
- LMO7 (LIM domain 7)
- PTBP2 (polypyrimidine tract binding protein 2)

Set: MYH14
myosin, heavy chain 14, non-muscle. This gene encodes a member of the myosin superfamily. The protein represents a conventional non-muscle myosin; it should not be confused with the unconventional myosin-14 (MYO14). Myosins are actin-dependent motor proteins with diverse functions including regulation of cytokinesis, cell motility, and cell polarity. Mutations in this gene result in one form of autosomal dominant hearing impairment. Multiple transcript variants encoding different isoforms have been found for this gene. [provided by RefSeq, Dec 2011] (NCBI Entrez Gene Database, 79784)
Link: http://www.ncbi.nlm.nih.gov/gene/79784
